Organism: Caenorhabditis elegans
Source: WormBase anatomy annotations

Genes expressed here (1):
- pag-3 (Zinc finger protein GFI1 homolog pag-3): WBPaper00005229

Structure: P2.aa
post-embryonic cell of pedigree P2.aa
Identifier: WBbt:0007236
Parent terms: is a post-embryonic cell
